Drug targets in DrugBank (Homo sapiens), target genes, then the drug

CHRM2, CHRM3, GLRA1, CHRM1, CHRNB2, CHRM4, CHRM5, CHRNA4: Atropine
CHRM2, CHRM3, CHRM1, CHRM4, CHRM5, HRH1: Benzquinamide
CHRM2, CHRM3, CHRM1, CHRM4, CHRM5: Bethanechol
CHRM2, CHRM3, CHRM1, CHRM4, CHRM5, HRH1: Brompheniramine
CHRM2, CHRM3, CHRM5: Butylscopolamine
CHRM2, CHRM1: Caramiphen
CHRM2, ADRB1: Cryptenamine
CHRM2, CHRM3, CHRM1, CHRM4, CHRM5: Darifenacin
CHRM2, CHRM3, CHRM1: Dicyclomine
CHRM2, HRH1: Dimetindene
CHRM2, CHRM3, CHRM1, CHRM4: Diphenidol
CHRM2, CHRM3, CHRM1, CHRM4, CHRM5: Fesoterodine
CHRM2, CHRM1, CHRM5: Flavoxate
CHRM2, CHRM3, CHRM1, CHRM4, CHRM5: Glycopyrronium
CHRM2, CHRM3, CHRM1, CHRM4: Hexocyclium
CHRM2, CHRM3, CHRM1, CHRM4, CHRM5: Homatropine
CHRM2, CHRM3, CHRM1, CHRM4, CHRM5: Homatropine methylbromide
CHRM2, CHRM3, CHRM1: Imidafenacin
CHRM2, CHRM3, CHRM1: Ipratropium
CHRM2, CHRM3, CHRM1, CHRM4, CHRM5: Methacholine
CHRM2, CHRM3: Methscopolamine
CHRM2, CHRM3, CHRM1: Methscopolamine bromide
CHRM2, CHRM3, CHRM1: Oxybutynin
CHRM2, CHRM3, CHRM1, CHRM5: Oxyphencyclimine
CHRM2, CHRM3, CHRM1, CHRM4, CHRM5: Pilocarpine
CHRM2, CHRM3, CHRM1, CHRM4, CHRM5: Procyclidine
CHRM2, CHRM1, GRIN3A, HRH1: Profenamine
CHRM2: Rapacuronium
CHRM2, CHRM3, CHRM1, CHRM4, CHRM5: Rociverine
CHRM2, CHRM3, SI, CHRM1, CHRNB2, CHRM4, CHRM5, CHRNA4: Scopolamine
CHRM2, CHRM3, CHRM1, CHRM4, CHRM5: Solifenacin
CHRM2, CHRM3, CHRM1, CHRM4, CHRM5, HRH1: Thonzylamine
CHRM2, CHRM3, CHRM1, CHRM4, CHRM5: Tiotropium
CHRM2, CHRM3, CHRM1, CHRM4, CHRM5: Tolterodine
CHRM2, CHRM3, CHRM1, CHRM5: Tridihexethyl
CHRM2, CHRM3, CHRM1, CHRM4: Tropicamide
CHRM2, CHRM3, CHRM1, CHRM4, CHRM5: Umeclidinium
CHRM2, CHRM3, CHRM1, CHRM4, CHRM5: Xanomeline
CHRM3, CHRM1: Arecoline
CHRM3, CHRM1: Cevimeline
